Organism: Homo sapiens
Source: Probes & Drugs

Targets (5):
- ACHE (acetylcholinesterase (Yt blood group)): biochemical pActivity 4.16
- ALDH1A1 (aldehyde dehydrogenase 1 family member A1): biochemical pActivity 4.4
- BCHE (butyrylcholinesterase): biochemical pActivity 4.64
- CYP1B1 (cytochrome P450 family 1 subfamily B member 1): biochemical pActivity 5.22
- LMNA (lamin A/C): biochemical pActivity 4.5

Compound: ISOIMPERATORIN
